mitochondrial intermembrane space
Xenopus tropicalis, Gene Ontology annotations

The region between the inner and outer lipid bilayers of the mitochondrial envelope.

Identifier: GO:0005758
Synonyms: mitochondrial envelope lumen
Parent terms: is a organelle envelope lumen; part of mitochondrial envelope
Child terms with annotated genes: mitochondrial intermembrane space chaperone complex (3)
Aspect: cellular component
Evidence codes: IBA biological aspect of ancestor; IEA electronic annotation; ISS sequence or structural similarity

Genes annotated directly (4):
- bloc1s1 (biogenesis of lysosomal organelles complex 1 subunit 1): located in, ISS; IEA
- chchd4 (coiled-coil-helix-coiled-coil-helix domain containing 4): located in, ISS; IEA | is active in, IBA
- micu1 (mitochondrial calcium uptake 1): located in, ISS; IEA
- uqcc2 (ubiquinol-cytochrome c reductase complex assembly factor 2): located in, ISS

Genes annotated directly: located in, IEA (23):
cyct, agk, micu3, micu2, suox, triap1, chchd7, coa6, htra2, ndufs5, gfer, ndufa8, mix23, myoc, ak2, coa5, ciapin1, ndufb7, ppox, aifm1, nme4, LOC101735170, pnpt1

Genes annotated directly: located in, IEA | is active in, IBA (9):
prelid3a, prelid2, opa1, prelid1, cox17, cycs, coa7, arl2bp, prelid3b

Genes annotated directly: is active in, IBA (4):
- cox19 (cytochrome c oxidase assembly factor COX19)
- gatm (glycine amidinotransferase (L-arginine:glycine amidinotransferase))
- nln (neurolysin (metallopeptidase M3 family))
- thop1 (thimet oligopeptidase 1)

Further genes annotated to more specific terms (3):
- timm10 (translocase of inner mitochondrial membrane 10 homolog)
- timm10b (translocase of inner mitochondrial membrane 10 homolog B)
- timm9 (translocase of inner mitochondrial membrane 9 homolog)
